Gene list: Golgi ribbon formation
Species: Homo sapiens
Database: Harmonizome dataset GO Biological Process Annotations 2025
Description: The formation of a continuous ribbon of interconnected Golgi stacks of flat cisternae. (Gene Ontology, GO_0090161)
Link: http://amigo.geneontology.org/amigo/term/GO:0090161
Set type: biological process
Association: gene-biological process associations from curated gene annotations
Measurement: association by literature curation

Genes (10):
FHDC1, GCC2, GOLGA2, GOLPH3, GORASP1, MYO18A, OPTN, PRMT5, TMED5, TRIP11
